Set: hsa-miR-3684
Species: Homo sapiens
Database: Enrichr library TargetScan microRNA 2017
Set type: predicted targets of a microRNA
Resource: http://www.targetscan.org/

Genes (1145):
CTSC, SNAPC5, GDAP2, ARHGEF38, LAMA1, ELL, DUSP11, CSAG2, CBR4, EHHADH, EBF3, TSC1, EPHA6, QKI, PTGFR, TBC1D12, MMAA, ADGRF5, NSD2, CBLN4, RNF144B, SUPT5H, ANKEF1, PLA2G5, PRKX,
VANGL1, ARRDC4, MRPS35, RAB22A, PRKD3, BBX, IQCN, C2CD4A, CUL3, RC3H1, IFI16, MOSPD1, ABHD17B, ZNF10, SERINC5, TRDMT1, SFMBT2, POU6F1, CCDC6, LAYN, TEX261, MYF6, RSL1D1, COLGALT2, MYT1,
SFTA3, CHD1, PPARGC1B, PANK1, AKAP11, TRIM23, NHS, DESI2, KCNH2, MGARP, LRPAP1, VWA2, NOD1, FAM180A, MSN, CCDC71L, ATP6V1C1, ZNF398, CYRIA, ZNF208, IL1RAP, USP13, ABHD6, SLC39A8, TFDP2,
THUMPD3, SHC2, SLC16A2, PATL1, DUSP16, ZNF578, IL17RD, GOSR2, SEMA3A, TNFAIP1, ARHGEF40, FOXO4, MYO5A, YKT6, RALGAPA2, INSL6, CHIC1, INTS5, FKBP3, ATOH8, HOOK3, IL13RA1, SCAMP5, DCLK3, ZNF213,
TLR10, KLHDC10, TIPE1, IRF2BP2, PLA2R1, AP3M1, CUL4A, DDHD1, OMG, PPP6C, CDK16, ATP5MF-PTCD1, IRAK3, ENTPD1, TMEM64, CASP6, MYO10, MED9, RNF141, HMOX1, HCFC2, TBC1D15, LINC03042, KCTD7, SLC9A5,
SGSM1, ASXL2, NIPAL2, PARP2, SLC22A5, DSP, UNC93A, TGOLN2, SPCS3, HSF5, CREG2, PDP2, BTN2A2, SPRY1, HOOK1, DIPK1B, RGS5, LINC03040, GDAP1, AKAIN1, PRDM10, NLRC3, SLC38A12, ATP11B, FAM76B,
RRP15, DHX8, RBM8A, RAB7A, ITGAX, FZD5, DCUN1D5, BTBD3, NAA50, GNL3L, CSRNP3, TRH, TET3, STRA6, GOLM2, GRIN2B, H6PD, NPHP1, SYS1, EZH1, MCCC2, MAFG, CHRFAM7A, ASB5, TFCP2,
ZFP36L1, NGEF, LMAN1, MTCL3, MRC1, ABCD4, SH3PXD2A, MLH3, TCP10L, FOXP2, PTCD2, INKA2, DNAL1, TBC1D2B, ZNF594, SCNN1G, FAM81A, CTXN2, STIMATE, PALD1, SH3D19, C7orf25, ZNF627, RTL6, SPHK2,
ADCYAP1R1, PABPN1, RO60, NOL4, MTDH, PRR27, BDP1, TAB1, NBPF3, KIF1B, ARIH1, ZNF518B, ATXN7L1, MAFK, MRPL42, CCR5, FNIP1, CTDSP1, ALKBH3, SLAMF8, LCOR, KPNA4, LANCL1, USP46, PIK3R3,
TMEM186, PRKCE, MSRB3, RAB27B, PATJ, KLHL6, FUT4, SRSF3, TET2, CPN2, VLDLR, ZNF232, IDH1, FNBP4, MICU3, APLP2, DEDD, C3orf36, SLMAP, KCNJ2, RSU1, OTUD6B, CHMP1A, EML6, TENT5B,
WDR44, PDZD8, ARPIN-AP3S2, CYP8B1, CALCRL, ALG13, DCC, UBR3, SEMA5A, HOXD10, MIDN, FZD7, LRRC27, PTPRE, YTHDC1, RALB, NUS1, IKZF3, SAXO6, CDC42SE1, TMEM135, CRX, LRP2BP, PABPC1L2A, MAT1A,
SEPTIN14, RFLNB, IKZF2, KIAA0408, MAGOHB, LMOD1, IQCF2, UXS1, PRR9, CCBE1, ZNF385A, KCNIP2, UBR2, ZNF25, SPTLC3, XPNPEP3, CD84, GNG4, BICD2, OPA1, SERPIND1, SCAI, KRTAP1-3, EFCAB13, TP53INP1,
OTUB1, OXNAD1, TRIM13, RPS6KB1, FIBIN, PDCD1LG2, SLC47A1, P3H2, MYOCD, TCEAL8, PFKFB3, TXNDC17, MXRA5, IGF1, ABL2, CDK19, SHISA6, CHRNA5, SIAE, THTPA, PSAPL1, KREMEN1, PLAG1, SIKE1, SRL,
OTX1, PEX3, ELFN2, STX3, PRKCA, PLXNB1, ADAMTS2, FMR1, SLC22A2, RET, CACNA1E, PI4K2A, LTO1, PDZRN3, SGTB, GSK3A, CFTR, IL17RA, SETBP1, L3MBTL2, ZNF175, PRR23A, MAN1A1, TGFBRAP1, SNED1,
NUDCD1, GOLT1B, RPAP2, MECP2, DYNAP, SEPTIN9, GOLGA6C, FAIM2, CYP1A1, GNL1, C3orf62, PPM1L, ZNF418, SLC48A1, NIBAN3, IFIT5, TSPAN14, TACC1, KRABD5, SRSF8, RPGRIP1L, ITGA2, AGTR2, RANBP2, CMTM6,
PRR14L, CORIN, VCAN, DNAJC3, CERS2, ASPH, DPYSL2, EDRF1, PGPEP1, RTF1, ITPR2, PROS1, SLC19A1, KCND2, KCNA1, AWAT2, GPR149, AIF1L, ARHGAP36, OR13A1, AXL, MTMR9, L3MBTL1, ZNF564, MISP,
BDKRB2, PABPC1, CXCR6, CELF6, KL, LRRC59, GPAT4, GIMAP6, CARD14, ELMO1, CNKSR3, NLRC5, RAP2B, IQSEC3, CRIM1, CACNA2D2, RPL27A, CRTAC1, PRLR, IFI44, NINJ2, KDM4E, SLC17A7, STARD9, CAV1,
RAB14, PSMB9, CAMSAP2, S1PR3, SPIRE1, OAS2, CMTM3, NRIP3, PLXNA4, CD5, ZNF470, SH3TC2, SEPTIN8, F5, PTPRJ, IBA57, KLHL24, CDHR1, EMC1, KCTD20, EGLN3, TLCD4, GBE1, GBP3, FUS,
DUSP10, POGLUT1, GSK3B, CERS6, ELAC2, CRLF3, SLC4A8, MEAF6, SYT11, NPY4R, DLG4, KCNC1, AIMP1, RAPGEF1, TENT2, GPN3, SAP30L, PLA2G3, ZFYVE21, TLDC2, BNC1, EAF1, MCL1, CLCF1, TMEM167B,
HTATIP2, HNRNPA3, CLCA2, CPD, VPS4A, NCAN, GRM1, EDEM1, WDR35, RAB8B, PTPN18, KITLG, LIN54, CTNNBIP1, RAX, PJA2, UTS2B, GNA13, FST, SANBR, DOCK4, CD300C, RBBP9, MCAM, TYW3,
AGPS, SNAPC3, GPR180, ADD3, MPRIP, FADS1, PDE4C, SCARB2, EBP, COPA, MTMR3, ADAMTS5, TRIM10, ANKLE1, SEC14L2, ZNF285, ZNF251, TOMM20, EXOC5, SRPRB, ZNF839, RECQL5, NANOS1, ATRX, SMC1A,
ZNRF3, ANGPTL3, TRMT1L, PLEKHH1, DDX5, CHRNA3, CD200, HEXIM1, AIM2, GGCX, BCAT1, IL36RN, RIPPLY3, AGO1, ATG13, TMEM33, CHRNA7, ITPKA, TRIL, PTPN12, C11orf58, POLR2L, NDP, EGR1, PDYN,
RAPH1, RBM18, LRIT3, GRIN2A, NWD2, CRTC3, ELOVL5, EVI5, MAPK1IP1L, SLC35F3, SHOC2, MYNN, SLC25A36, FBXO32, COPZ1, STK17B, MCC, FZD1, AHR, PPM1F, MFN1, CHERP, IFI44L, RNF40, POU2F1,
GIGYF2, CCSER2, SLC1A2, HPS3, GRIN3A, SAA2, GSPT1, GABRA1, APOOL, PRPS1, TOX4, ARHGAP42, PPP1CB, MCTP2, SEMA3G, GNAL, PRKRIP1, CHD7, FOXRED2, BAIAP2, SP100, EI24, CNST, S1PR1, NR2C2,
XPO7, KDM2A, SNX6, SVIP, ST6GAL1, HS1BP3, LOXL4, HS6ST3, SLC16A12, TPPP3, RBBP4, TANGO2, DHTKD1, ZNF555, KLHL5, AP3S2, KIF6, ABCG2, SLITRK5, PDE6C, FGD4, EDIL3, DDX3X, TRAM2, ATM,
CYP4A11, MUC20, DHRS12, POP1, DBT, DCAF5, EXOC1, SLC31A1, BNC2, PLEKHM1, COL4A3, IPO8, POLA1, DCUN1D1, SGCD, CENPO, UPP2, NR4A3, ZNF30, SNX19, STAT2, SRGAP2, PRKAR1A, CDK6, NSUN4,
PARD3B, PPM1B, GBP6, ELF3, UBASH3A, FAABTP, ANKS1B, KY, CD5L, PGR, CEACAM1, BCLAF1, PHIP, FAM53C, DUOX2, NR2F2, EPPIN-WFDC6, RICTOR, TRAF4, TMEM237, PTGER3, YAF2, ELOVL2, HS2ST1, NXPH3,
SLC28A3, AQP2, MAN2B2, ATG5, CYTH2, L2HGDH, DTNA, ENPP6, AFF3, CDHR3, C1QL3, PERP, VDR, ALOXE3, PROC, CYGB, GNRHR, CD44, KIF9, EDN1, IQSEC2, LYPD6, EPHA10, VAX1, VSIG10,
ZIC5, ZNF780B, ZNF215, CYLD, PTPN7, CALM1, NBPF15, ZNF81, ACSL6, WDR64, STX17, CSMD1, FH, ELF1, TMEM9B, PPP1R3D, YWHAG, RPL10, CSAG3, TRPA1, SETD4, NOL9, WNT5B, AEBP2, WEE1,
NCEH1, PDLIM2, MAPK11, STAMBP, PEX19, STC1, GCA, PYROXD1, TNRC6B, SOCS4, OPHN1, DARS2, BCL2L2-PABPN1, EIF2AK3, CRBN, CHP2, STMP1, PRMT2, BDNF, PDXP, ENAH, CXADR, RIMKLA, KMT2D, CEP135,
ALAD, SLC22A3, MRAP2, WNT8B, ANXA2, RAB3B, WFDC9, LRRC58, SCCPDH, IL1B, UTP15, LYRM7, PABPC3, CRP, ZNF770, ZNF20, DCLRE1C, MECR, GPR55, ATP11C, ZIC4, VOPP1, CNGB1, PTCD1, COBL,
ANAPC15, HYCC1, SEZ6L, ATAT1, P2RY8, TMPRSS6, CD226, PUS7, ESYT3, CLSPN, CHRNB2, GALNT6, TAPBP, GHSR, KLF6, VAPA, TMEM170B, CAMK2G, FGF9, SNX29, PMAIP1, C11orf87, MMD, QPRT, KRABD3,
MAVS, HLF, GPR83, KCNH1, TBC1D25, SHC1, HSPA5, TIMP3, GPR137B, NFATC3, PPP1R15B, YTHDF1, KLHL15, MBNL2, TIAM1, FAM168B, ZNF445, PDZD7, NXT2, WNT5A, MARCHF3, ARRB1, SMU1, TFCP2L1, NMNAT3,
FLT1, LHFPL2, SSH2, FBXL2, CHML, PLIN3, TRMT9B, C22orf15, TMEM132E-DT, PCSK2, UGT3A1, VGLL1, GRPEL2, THBS3, SCN2A, RBMS3, SOX6, PPP2R3C, FBXO22, CLDN11, NIN, PLEKHG5, RB1, C16orf82, NME6,
SPRING1, PLEKHG1, BHLHE22, SNTB2, ABHD18, LGALSL, MPPED2, KCNIP4, ADAMTS15, TMEM184C, ACE2, MARK1, STK35, ZNF106, GNPTAB, COL9A2, PARM1, PEBP1, RFFL, MBD2, SLC24A2, CACNA1C, ZSWIM1, SLC38A2, USH2A,
TAFA4, ZBED4, DENND5B, CPSF6, SNX10, MOCS1, MATN3, PPP1R12B, SLC38A7, SLC29A2, C17orf58, PPP3CB, C10orf105, MSC, CYP27C1, NAP1L1, KCNK10, PTAFR, FOXI1, LGI4, CAPZA2, NFIA, RORC, MED13, XDH,
ZBTB18, MR1, LINC02870, STX7, CLN5, PCARE, TNFSF10, ZNF84, RAD18, CEP350, CDPF1, ILDR2, RBPJ, TMED10, LHFPL3, GMFB, ICMT, CAV3, LRRC2, PTP4A1, THSD7A, MAP2, NAALADL2, CCDC14, TCF4,
BMPR2, ZSCAN23, GOLIM4, GOLGA6L10, NAB1, C22orf39, SERPINB11, PVR, HNRNPA2B1, LMOD3, ABHD2, ZNF184, GAB1, PUM2, RASSF5, USP8, ASTN2, FXR1, KIF24, OLFM4, TLR4, TCHP, HSP90AA1, DOK6, CCT2,
CLDND1, SBDS, KLRG1, ZSCAN22, NDST3, HPS1, MAPRE1, ZC3H12C, PGM5, SLC7A14, CMTM4, CLSTN1, HIPK1, POLD3, TMEM120B, BICDL1, PLEKHM3, TK2, TBL1XR1, FGF23, GON4L, STRBP, UBR5, GPATCH4, PAPPA,
AGT, PHF2, ARL6, SYNGR1, C9, ZFYVE19, HAUS2, CLYBL, GALR1, DNAJC6, ZC3H12B, DNALI1, ALG9, NDRG1, ATP5MC3, CD80, KCTD16, PCDHAC1, CDR2, SEC16B, NBPF11, PHLDA1, PTBP3, CD300E, KCNJ13,
CFLAR, RNF170, ZC3H7B, ARHGAP29, ASIC1, GCH1, CPLX4, STX2, MALL, MME, PFKFB2, NEU1, FERMT1, STXBP5L, OGG1, GFPT1, MSL1, C2CD2, ZBTB6, BCL11A, GOLGA6L9, SSR1, RAB18, NIPA2, MFSD8,
AJUBA, NKAPD1, SLC25A21, ZNF527, GOLGB1, EVC, PBDC1, DSC2, KBTBD8, CPM, ZDHHC20, MED17, ZMYM2, NREP, HNF4G, RBPMS, ZFX, BORCS7, NFXL1, TMEM41A, FBXO47, ADCY6, FASTKD4, FAM199X, DCP1A,
DNAJC24, OPN4, MLEC, EIF5, MID1, ADNP2, FMN1, PIK3R6, CLEC12B, SDC1, FMNL3, DNAJC30, ALG2, GORASP1, PROSER2, GRHL1, HECTD1, HEG1, ANKRD44, TSPAN6, PPP2R1A, RELT, TCF12, FAM217B, FGB,
DOCK3, HOMER2, BTBD7, SLC16A6, GXYLT1, CCDC68, SETDB2, LRRC19, DCBLD2, GPRASP3, POFUT4, AKAP13, CHTF8, ZBTB42, ARHGAP35, EDA, EEIG1, COA4, IRAK1, MAP3K2, INSIG2, SESTD1, GINS1, SMARCA5, TTC19,
UMPS, SLC2A4, ZNF367, PDPR, VMA22, SEC61A2, TSHZ3, GNAO1, AGPAT5, ETV1, CRTAP, HAUS6, C1orf21, TXNRD1, SIDT2, DCSTAMP, PDIK1L, UBE2D2, PXN, RAVER2, HAVCR2, SHISA9, COG6, DENND11, NFYA,
RIC8B, MPDU1, C1orf35, TRDN, PRRC2B, SYTL4, TBC1D23, LAMP2, GBGT1, ANKRD23, AKIRIN1, PECAM1, VPS53, DENND6A, MYO7A, KDM5A, UNC5C, HEATR5A, SMARCA2, NHLRC4
